# genomic

Organism: Homo sapiens
Source: Harmonizome dataset GeneRIF Biological Term Annotations
Set type: biological term
Association: gene-biological term associations from literature-supported statements describing functions of genes
Measurement: association by literature curation

Genes (827):
ABCA4, ABCB1, ABCC10, ABCC6, ABCD1, ABCG2, ABHD5, ABL1, ACE, ACSL3, ACSL6, ACTB, ACTN2, ACVR1, ADH1B, ADRB1, AFF2, AFF3, AGTR1, AHSP, AICDA, AIF1, AIP, AKR7A2, AKT1,
ALDH2, ALK, ALOX5, ALPL, ALX3, AMELX, ANAPC1, ANAPC11, ANAPC4, ANAPC5, ANAPC7, ANGPT1, ANGPT2, ANK3, ANXA5, AP3B1, APC, APEX1, APOBEC3A, APOBEC3B, APOBEC3G, APOBEC3H, APOE, APP, AQP1,
AQP7, AR, ARHGAP19, ARHGAP8, ARID1A, ARL6IP5, AS3MT, ASNS, ASS1, ATAD5, ATM, ATP10A, ATP1A3, ATP2A2, ATP8B1, ATR, ATRN, ATXN3, AURKA, AURKB, B4GALT6, BAALC, BAD, BAG3, BAP1,
BCCIP, BCL10, BCL2, BCL2L1, BCR, BDNF, BHLHA9, BLM, BMI1, BMP2, BMPR1A, BRAF, BRCA1, BRCA2, BRINP1, BRIP1, BTNL2, CA14, CA2, CA4, CALR, CAMK2G, CAMTA1, CASP8, CAV1,
CCAR2, CCDC6, CCHCR1, CCL3L1, CCL4L2, CCL5, CCM2, CCN2, CCNB1, CCND1, CCND3, CCNE1, CCNE2, CCR8, CD274, CD36, CD74, CDC14A, CDC14B, CDC25A, CDC25B, CDC25C, CDC7, CDCA8, CDH1,
CDH11, CDK1, CDK12, CDK2, CDK4, CDK6, CDKL5, CDKN2A, CDT1, CENPA, CEP131, CFTR, CHD1, CHD7, CHEK1, CHEK2, CHFR, CHM, CHRNA3, CHRNA5, CHRNA7, CHRNB4, CIC, CIITA, CLCN2,
CLDN1, CLPTM1L, CLRN1, CNDP1, CNDP2, CNR1, CNTNAP2, CNTNAP5, COL1A1, COL27A1, COL2A1, COL4A5, COL7A1, COL9A2, COQ2, CPAP, CPNE1, CREBBP, CRLF2, CROCC, CRTC1, CRY2, CST9L, CTCF, CTNNA3,
CTNND1, CTNND2, CTSB, CUL7, CXCL12, CYFIP1, CYP19A1, CYP1A1, CYP1A2, CYP2E1, CYP3A4, CYS1, DCLK1, DCLRE1C, DCTN1, DCX, DDB1, DDB2, DDIT3, DEFB4A, DEK, DFFA, DHFR, DHFRP1, DHRS2,
DHX9, DIO3, DIO3OS, DKC1, DLC1, DLK1, DLX3, DLX4, DLX5, DMC1, DMD, DMPK, DMRT1, DNASE1L3, DNMT1, DNMT3A, DNMT3B, DOCK4, DOK4, DOK5, DPYD, DPYSL2, DRD4, DTL, DUSP19,
DUSP8, DUX4L1, DYSF, E2F1, E2F6, EDA, EED, EEF1A1, EGFR, EGR1, EIF4EBP1, EML4, ENAM, ENSA, EP300, EPG5, EPHA7, ERBB2, ERCC1, ERCC2, ERCC6, ERG, ERH, ERVW-1, ESR1,
ESR2, ETM2, ETS1, ETV1, ETV6, EWSR1, EYA1, EYS, EZH2, F8, FAAP24, FADD, FANCA, FANCC, FANCD2, FANCG, FAT1, FBN1, FBP1, FBXO16, FBXO25, FBXW4, FCGR2C, FERD3L, FERMT1,
FEZF2, FFAR1, FGF2, FGFR2, FHIT, FIP1L1, FKBP5, FLCN, FLI1, FLNA, FLT3, FOXA1, FOXC1, FOXD3, FOXF1, FOXL2, FOXM1, FOXO1, FOXO3, FRA6E, FSCN1P1, FSCN2, FSHB, FSHMD1A, FTO,
FUS, GAL, GALR1, GALR2, GALR3, GAPDH, GAS2L3, GATA3, GATA4, GBA1, GCH1, GCM2, GCNT2, GDNF, GH1, GHR, GJB1, GLI1, GLI2, GMNN, GNAQ, GNAS, GNB4, GPR101, GPR180,
GRIN2A, GRM1, GSTM1, GSTP1, GSTT1, H1-7, H19, H2AX, H3C14, HARS1, HAVCR1, HAX1, HBB, HBE1, HEPH, HESX1, HHEX, HIF1A, HIPK2, HLA-A, HLA-B, HLA-C, HLA-DRB1, HLTF, HMGA2,
HMGN3, HNF1B, HNF4A, HNRNPA1, HNRNPA2B1, HNRNPC, HNRNPD, HNRNPL, HOXD13, HOXD9, HPGD, HPRT1, HPS6, HRAS, HSPB1, HTRA3, HTT, IDE, IDH1, IDH2, IDS, IFNL1, IFNL2, IFNL3, IGF1,
IGF2, IGF2BP1, IGFBP1, IKBKG, IKZF1, IL10, IL1A, IL1B, IL1R1, IL4I1, IMMP2L, IMPDH1, IMPDH2, ING2, IPPK, ITCH, ITGA8, ITGB2, ITGB3, ITPA, ITPR1, JAK1, JAK2, JAK3, KAT2A,
KAT2B, KDM2A, KEL, KHDC3L, KIF14, KIF20A, KIR2DL1, KIR2DS3, KIT, KLF4, KMT2A, KMT2E, KMT5A, KRAS, KRT9, L3MBTL1, LACRT, LDLR, LIG3, LINC00293, LPA, LPP, LRPPRC, LRRC8A, LTB,
LTF, LYL1, MAB21L2, MACC1, MAD2L1, MAD2L2, MAML2, MAMLD1, MAPK1, MAPK14, MAPK15, MAPK9, MAPKAPK2, MBD3, MBD5, MC1R, MCM3AP, MCPH1, MDC1, MDM2, MECOM, MECP2, MED14, MEN1, MESTIT1,
MET, MGMT, MIB1, MIR101-1, MIR101-2, MIR138-1, MIR155, MIR17HG, MIR182, MIR183, MIR204, MIR21, MIR29A, MIR34A, MIR34C, MIR370, MIR7-1, MIR96, MITF, MLH1, MMP9, MORC2, MORF4L1, MPPE1, MRE11,
MS4A2, MSH2, MSH4, MSH6, MTHFR, MTM1, MTNR1A, MTO1, MTOR, MUC2, MUC4, MUC6, MUSK, MUTYH, MVK, MX1, MYC, MYCN, MYO7A, MYOC, MYOCD, NABP2, NAGS, NANOGP8, NBN,
NCK2, NCMAP, NCOA2, NCOA3, NEIL2, NET1, NEWENTRY, NF1, NF2, NFAT5, NFE2L1, NFKB1, NFKBIE, NFU1, NGB, NHEJ1, NHERF2, NINL, NIPA1, NIPA2, NIPBL, NKX2-5, NLGN4X, NLRP2, NONO,
NOS3, NOTCH1, NOTCH4, NPC1, NPM1, NR1H3, NRG1, NRXN1, NSD1, NTS, NUAK1, OCLN, ODF4, OFC1, OFD1, OGG1, OGT, OPA1, OPN1LW, OPN1MW, ORAI1, OTX2, PAFAH1B1, PAFAH1B2, PALB2,
PANK2, PARP1, PARP2, PARPBP, PAX6, PAXIP1, PBX1, PCBP2, PCCA, PCDH15, PCNA, PDCD1LG2, PDE4D, PDGFB, PDGFRA, PDX1, PEBP1, PEG10, PGM3, PGR, PHACTR3, PHB1, PHF5A, PHF6, PIK3CA,
PIK3CG, PIM1, PITX2, PKD1, PKNOX1, PLAG1, PLCG2, PLEC, PLEKHG4, PLK1, PLP1, PLSCR1, PML, PMS2, POLB, POLD4, POLDIP2, POLE, POLG, POLL, POLR2A, PON1, PON2, PON3, POT1,
POU4F1, POU5F1B, PPARD, PPARG, PPARGC1A, PRAM1, PRKACA, PRKAR1A, PRKCD, PRKDC, PRKN, PRLR, PRNP, PROP1, PROSER1, PROX1, PRPF31, PRPH, PRRT2, PRSS3P2, PSAP, PSEN1, PTEN, PTF1A, PTGES3,
PTGS2, PTP4A3, PTTG1, PVT1, RABL2A, RABL2B, RAD17, RAD50, RAD51, RAD51AP1, RAD9A, RAF1, RALGAPB, RARA, RARG, RB1, RBM12, RECQL, REL, REST, RET, REV1, REV3L, RGS2, RIGI,
RN7SL1, RNF2, RNF213, RNF31, RPA1, RPA2, RPA4, RPS6KA1, RPS6KA3, RPS6KB1, RRM2, RSF1, RTEL1, RUNX1, RYR2, SAT1, SCARB2, SCN1A, SCN5A, SDHD, SEC31A, SELE, SEPTIN9, SERPINE1, SETMAR,
SF3B1, SFTPA1, SGCE, SGK1, SHANK3, SHOX, SHPRH, SIRT1, SIRT7, SKAP1, SLC1A1, SLC23A2, SLC26A1, SLC26A6, SLC30A4, SLC39A11, SLC3A1, SLC4A4, SLC4A5, SLC6A3, SLC6A4, SLC7A1, SLC7A2, SLC7A4, SLC7A7,
SLC7A9, SLC9A2, SLC9A3, SLC9A8, SMAD4, SMARCB1, SMC1A, SMC3, SMU1, SMURF2, SNAI1, SOD1, SOX10, SOX2, SOX3, SOX9, SP4, SPA17, SPAST, SPEG, SPG11, SPR, SPRTN, SPTA1, SRSF1,
SS18, SS18L1, ST3GAL2, STAT1, STAT2, STAU1, STIM1, STK11, STK36, STXBP1, SULT1C2, SUMO4, SUV39H1, SYK, SYNM, SYT14P1, TACC3, TAL1, TAOK1, TCF4, TCF7L2, TCIRG1, TCL1A, TERC, TERF2,
TERT, TFAP2B, TFE3, TFIP11, TGFBR2, THAP1, THBS1, TIGAR, TJP1, TLR9, TLX3, TMEM127, TMEM243, TMEM259, TMPRSS2, TNC, TNF, TNFAIP1, TNFRSF13C, TNNI3, TOMM40, TOP2A, TOPBP1, TP53, TP53BP1,
TP63, TP73, TPK1, TPT1, TREX1, TRIM28, TRIM5, TSSC4, TUBGCP5, TWIST2, UBB, UBR5, UGT8, UNG, UPF1, UPK1A, UPK1B, USF1, VCAM1, VDR, VHL, VMP1, VPS13B, VSX1, VWF,
WEE1, WNT1, WNT16, WRN, WWC1, WWOX, WWP1, XDH, XIAP, XIST, XPA, XPC, XRCC1, XRCC4, YAP1, YBX1, YWHAG, ZFP36, ZFP36L1, ZFP36L2, ZHX2, ZNF154, ZNF263, ZNF350, ZNF365,
ZNF510, ZNF782
